Nuclear Pore Complex (NPC) Disassembly
Homo sapiens, Harmonizome dataset Reactome Pathways 2024

Link: https://reactome.org/PathwayBrowser/#/R-HSA-3301854
Set type: pathway
Association: protein-pathway associations from curated pathways
Measurement: association by literature curation

Genes (36):
AAAS, CCNB1, CCNB2, CDK1, NDC1, NEK6, NEK7, NEK9, NUP107, NUP133, NUP153, NUP155, NUP160, NUP188, NUP205, NUP210, NUP214, NUP35, NUP37, NUP42, NUP43, NUP50, NUP54, NUP58, NUP62,
NUP85, NUP88, NUP93, NUP98, POM121, POM121C, RAE1, RANBP2, SEC13, SEH1L, TPR
